Enterocolitis
Rattus norvegicus, Rat Genome Database disease ontology annotations

Inflammation of the MUCOSA of both the SMALL INTESTINE and the LARGE INTESTINE. Etiology includes ISCHEMIA, infections, allergic, and immune responses.

Identifier: DOID:9002805
Synonyms: enterocolitides
Parent terms: is a gastroenteritis; is a intestinal disease
Child terms with annotated genes: Clostridium difficile colitis (2); perinatal necrotizing enterocolitis (46); Neutropenic Enterocolitis (1); Cataracts, Hearing Impairment, Nephrotic Syndrome, and Enterocolitis (1); Autoinflammation with Infantile Enterocolitis (1)
Evidence codes: IEP expression pattern; IMP mutant phenotype; ISO sequence orthology

Genes annotated directly (13):
- Adgrb1 (adhesion G protein-coupled receptor B1): ISO from ClinVar PMID:25741868
- Afg3l2 (AFG3 like matrix AAA peptidase subunit 2): ISO from ClinVar PMID:25741868
- Arid1b (AT-rich interaction domain 1B): ISO from ClinVar
- Chd7 (chromodomain helicase DNA binding protein 7): ISO from ClinVar
- Ctla4 (cytotoxic T-lymphocyte-associated protein 4): treatment, ISO PMID:16710025
- Il10 (interleukin 10): ISO from CTD PMID:17574631
- Il1a (interleukin 1 alpha): IEP PMID:8144001
- Il1b (interleukin 1 beta): IEP PMID:8144001
- Itgb2 (integrin subunit beta 2): ISO PMID:18675632
- Klkb1 (kallikrein B1): IEP PMID:9783057; IMP PMID:9783057
- Kras (KRAS proto-oncogene, GTPase): ISO from ClinVar PMID:20147967
- Mvk (mevalonate kinase): ISO from ClinVar PMID:10369261
- Nlrc4 (NLR family, CARD domain containing 4): ISO from CTD PMID:25217960

Further genes annotated to more specific terms (47):
- Abcb1a (ATP binding cassette subfamily B member 1A)
- Acadm (acyl-CoA dehydrogenase medium chain)
- Akr1a1 (aldo-keto reductase family 1 member A1)
- Aldh2 (aldehyde dehydrogenase 2 family member)
- Becn1 (beclin 1)
- Bnip3 (BCL2 interacting protein 3)
- Cd14 (CD14 molecule)
- Cd40 (CD40 molecule)
- Cd40lg (CD40 ligand)
- Cryl1 (crystallin, lambda 1)
- Dkc1 (dyskerin pseudouridine synthase 1)
- Egf (epidermal growth factor)
- Eno1 (enolase 1)
- Hbegf (heparin-binding EGF-like growth factor)
- Hspa9 (heat shock protein family A (Hsp70) member 9)
- Ikbkg (inhibitor of nuclear factor kappa B kinase regulatory subunit gamma)
- Il10rb (interleukin 10 receptor subunit beta)
- Il18 (interleukin 18)
- Il23a (interleukin 23 subunit alpha)
- Il33 (interleukin 33)
- Il6 (interleukin 6)
- Lgals2 (galectin 2)
- Ltf (lactotransferrin)
- Map3k5 (mitogen-activated protein kinase kinase kinase 5)
- Muc2 (mucin 2, oligomeric mucus/gel-forming)
- Nod2 (nucleotide-binding oligomerization domain containing 2)
- Nos2 (nitric oxide synthase 2)
- Nos3 (nitric oxide synthase 3)
- Oat (ornithine aminotransferase)
- Park7 (Parkinsonism associated deglycase)
- Parp1 (poly (ADP-ribose) polymerase 1)
- Plaur (plasminogen activator, urokinase receptor)
- Ptafr (platelet-activating factor receptor)
- Snai3 (snail family transcriptional repressor 3)
- Sod2 (superoxide dismutase 2)
- Sord (sorbitol dehydrogenase)
- Tjp1 (tight junction protein 1)
- Tlr1 (toll-like receptor 1)
- Tlr2 (toll-like receptor 2)
- Tlr3 (toll-like receptor 3)
- Tlr4 (toll-like receptor 4)
- Tlr5 (toll-like receptor 5)
- Tlr6 (toll-like receptor 6)
- Tlr7 (toll-like receptor 7)
- Tlr9 (toll-like receptor 9)
- Tnf (tumor necrosis factor)
- Tubb5 (tubulin, beta 5 class I)
